Organism: Rattus norvegicus
Source: Rat Genome Database disease ontology annotations
Evidence codes: ISO sequence orthology

Genes annotated directly (1):
- Iars1 (isoleucyl-tRNA synthetase 1): ISO from OMIM; ISO from ClinVar PMID:24706940

Disease: GROWTH RETARDATION, INTELLECTUAL DEVELOPMENTAL DISORDER, HYPOTONIA, AND HEPATOPATHY
An autosomal recessive multisystem disorder characterized by intellectual disability, poor overall growth, hypotonia, and variable liver dysfunction. GRIDHH is caused by compound heterozygous mutation in the IARS gene on chromosome 9q21. (OMIM)
Identifier: DOID:9002230
Synonyms: GRIDHH; IARS1-related condition
Parent terms: is a intellectual disability; is a liver disease; is a Muscle Hypotonia; is a Growth Disorders
